Organism: Homo sapiens
Source: Enrichr library PheWeb 2019
Set type: genes mapped to variants associated with a trait
Resource: http://pheweb.sph.umich.edu/

Genes (15):
CFAP61 PRKACB JARID2 ERC1 ATG9B IGSF21 RBMS3 AJAP1 MAGI1 CIMIP6 MYLK HSPA12A NLGN1 FGF9 PCDH18

Gene set: Paralysis/spasm of vocal cords or larynx
